Organism: Bos taurus
Source: Gene Ontology annotations
Aspect: molecular function
Evidence codes: IBA biological aspect of ancestor

Genes annotated directly (1):
- KCND2 (potassium voltage-gated channel subfamily D member 2): enables, IBA

GO term: voltage-gated monoatomic ion channel activity involved in regulation of postsynaptic membrane potential
Any voltage-gated ion channel activity that is involved in regulation of postsynaptic membrane potential.
Identifier: GO:1905030
Synonyms: voltage gated ion channel activity involved in regulation of post-synaptic membrane potential; voltage gated ion channel activity involved in regulation of postsynaptic membrane potential; voltage-dependent ion channel activity involved in regulation of post-synaptic membrane potential; voltage-dependent ion channel activity involved in regulation of postsynaptic membrane potential; voltage-gated ion channel activity involved in regulation of post-synaptic membrane potential
Parent terms: is a voltage-gated monoatomic ion channel activity
